# discoidal high-density lipoprotein particle (GO:0034365)

Organism: Homo sapiens
Source: miEAA, GO Annotations indirect mature

microRNAs (16):
hsa-miR-1908-5p, hsa-miR-199a-3p, hsa-miR-199a-5p, hsa-miR-3135b, hsa-miR-3184-3p, hsa-miR-3925-3p, hsa-miR-4267, hsa-miR-4300, hsa-miR-4487, hsa-miR-4633-3p, hsa-miR-5591-5p, hsa-miR-6500-5p, hsa-miR-6726-5p, hsa-miR-6874-5p, hsa-miR-766-3p, hsa-miR-920
